GO term: thiosulfate-cyanide sulfurtransferase activity
Species: Rattus norvegicus
Database: Gene Ontology annotations
Description: Catalysis of the reaction: thiosulfate + hydrogen cyanide = thiocyanate + sulfite + 2 H+.
Identifier: GO:0004792
Parent terms: is a sulfurtransferase activity
Aspect: molecular function
Evidence codes: IDA direct assay; IEA electronic annotation; ISS sequence or structural similarity

Genes annotated directly (2):
- Mpst (mercaptopyruvate sulfurtransferase): enables, IDA PMID:17130129; IEA
- Tst (thiosulfate sulfurtransferase): enables, IEA; ISS
